cytoplasmic side of trans-Golgi network membrane
Sus scrofa, Gene Ontology annotations

The leaflet of the trans-Golgi network membrane that faces the cytoplasm, including any protein embedded in, attached to, or peripherally associated with it. This is the site of interaction where cytoplasmic proteins interact with proteins involved in vesicle formation and targeting.

Identifier: GO:0160281
Synonyms: cytoplasmic face of trans-Golgi network membrane; cytoplasmic leaflet of trans-Golgi network membrane; cytoplasmic side of trans-Golgi network
Parent terms: is a cytoplasmic side of membrane; part of trans-Golgi network membrane
Aspect: cellular component
Evidence codes: IEA electronic annotation

Genes annotated directly (3):
- ARF1 (ADP ribosylation factor 1): is active in, IEA
- CERK (ceramide kinase): is active in, IEA
- PI4KB (phosphatidylinositol 4-kinase beta): is active in, IEA
